androgen binding
Macaca mulatta, Gene Ontology annotations

Binding to an androgen, a male sex hormone.

Identifier: GO:0005497
Parent terms: is a hormone binding
Aspect: molecular function
Evidence codes: IBA biological aspect of ancestor; IEA electronic annotation; ISS sequence or structural similarity

Genes annotated directly (3):
- AR (androgen receptor): enables, IEA; ISS
- SHBG (sex hormone binding globulin): enables, IBA
- SLC39A9 (solute carrier family 39 member 9): enables, IEA
